Organism: Mus musculus
Source: miEAA, GO Annotations indirect mature

microRNAs (164):
mmu-let-7e-5p, mmu-miR-103-3p, mmu-miR-106a-5p, mmu-miR-106b-5p, mmu-miR-10a-5p, mmu-miR-10b-5p, mmu-miR-1192, mmu-miR-122-5p, mmu-miR-124-3p, mmu-miR-128-3p, mmu-miR-129-5p, mmu-miR-130a-3p, mmu-miR-130b-3p, mmu-miR-133a-3p, mmu-miR-136-5p, mmu-miR-137-3p, mmu-miR-140-3p, mmu-miR-141-3p, mmu-miR-145a-5p, mmu-miR-146a-5p, mmu-miR-146b-5p, mmu-miR-149-5p, mmu-miR-153-3p, mmu-miR-155-5p, mmu-miR-15a-5p,
mmu-miR-16-5p, mmu-miR-17-5p, mmu-miR-181a-5p, mmu-miR-181b-1-3p, mmu-miR-181b-5p, mmu-miR-185-5p, mmu-miR-1895, mmu-miR-18a-5p, mmu-miR-18b-5p, mmu-miR-1931, mmu-miR-1943-5p, mmu-miR-1955-3p, mmu-miR-199a-5p, mmu-miR-19a-3p, mmu-miR-19b-3p, mmu-miR-1a-3p, mmu-miR-200a-3p, mmu-miR-200c-3p, mmu-miR-203-3p, mmu-miR-206-3p, mmu-miR-208a-5p, mmu-miR-20a-5p, mmu-miR-20b-5p, mmu-miR-2136, mmu-miR-219a-5p,
mmu-miR-21a-5p, mmu-miR-22-3p, mmu-miR-223-3p, mmu-miR-23a-3p, mmu-miR-23b-3p, mmu-miR-24-3p, mmu-miR-26a-5p, mmu-miR-27a-5p, mmu-miR-27b-3p, mmu-miR-290a-5p, mmu-miR-291a-3p, mmu-miR-291b-3p, mmu-miR-292a-5p, mmu-miR-294-3p, mmu-miR-295-3p, mmu-miR-297a-5p, mmu-miR-298-5p, mmu-miR-29a-3p, mmu-miR-29b-1-5p, mmu-miR-29b-2-5p, mmu-miR-29b-3p, mmu-miR-301a-3p, mmu-miR-301b-3p, mmu-miR-302d-3p, mmu-miR-3064-3p,
mmu-miR-3065-5p, mmu-miR-3070-2-3p, mmu-miR-3070-3p, mmu-miR-3082-5p, mmu-miR-3088-3p, mmu-miR-3090-5p, mmu-miR-3097-3p, mmu-miR-30a-5p, mmu-miR-30c-5p, mmu-miR-30e-5p, mmu-miR-31-5p, mmu-miR-324-3p, mmu-miR-329-3p, mmu-miR-335-3p, mmu-miR-339-5p, mmu-miR-340-5p, mmu-miR-343, mmu-miR-344d-3p, mmu-miR-344e-3p, mmu-miR-346-3p, mmu-miR-3473a, mmu-miR-3473c, mmu-miR-3473d, mmu-miR-34b-5p, mmu-miR-362-3p,
mmu-miR-362-5p, mmu-miR-375-3p, mmu-miR-376c-3p, mmu-miR-409-3p, mmu-miR-410-3p, mmu-miR-425-5p, mmu-miR-433-3p, mmu-miR-448-3p, mmu-miR-450b-5p, mmu-miR-465a-3p, mmu-miR-465a-5p, mmu-miR-465b-3p, mmu-miR-465b-5p, mmu-miR-465c-3p, mmu-miR-465c-5p, mmu-miR-466b-3p, mmu-miR-466c-3p, mmu-miR-466d-5p, mmu-miR-466f-3p, mmu-miR-466i-3p, mmu-miR-466i-5p, mmu-miR-466k, mmu-miR-466l-5p, mmu-miR-466m-3p, mmu-miR-466o-3p,
mmu-miR-466p-3p, mmu-miR-466q, mmu-miR-467b-5p, mmu-miR-467e-5p, mmu-miR-467f, mmu-miR-467h, mmu-miR-494-3p, mmu-miR-495-3p, mmu-miR-509-5p, mmu-miR-5098, mmu-miR-5101, mmu-miR-511-5p, mmu-miR-5135, mmu-miR-539-5p, mmu-miR-541-5p, mmu-miR-543-3p, mmu-miR-544-5p, mmu-miR-590-5p, mmu-miR-615-5p, mmu-miR-669c-3p, mmu-miR-669i, mmu-miR-669j, mmu-miR-674-5p, mmu-miR-684, mmu-miR-686,
mmu-miR-693-5p, mmu-miR-706, mmu-miR-709, mmu-miR-712-5p, mmu-miR-717, mmu-miR-721, mmu-miR-758-3p, mmu-miR-759, mmu-miR-7b-5p, mmu-miR-873a-5p, mmu-miR-882, mmu-miR-9-5p, mmu-miR-93-5p, mmu-miR-96-3p

microRNA set: wound healing (GO:0042060)
